Organism: Rattus norvegicus
Source: Rat Genome Database disease ontology annotations
Evidence codes: ISO sequence orthology

Genes annotated directly (1):
- Ssx1 (SSX family member 1): ISO from ClinVar; ISO from OMIM

Disease: X-linked spermatogenic failure 5
A spermatogenic failure characterized by asthenoteratozoospermia with multiple morphologic abnormalities of the sperm flagella that has material basis in hemizygous mutation in the SSX1 gene on chromosome Xp11.23.
Identifier: DOID:0070596
Synonyms: SPGFX5; SSX1-related condition
Parent terms: is a X-linked monogenic disease; is a spermatogenic failure
